Organism: Homo sapiens
Source: Harmonizome dataset DisGeNET Gene-Disease Associations
Set type: disease
Association: gene-disease associations curated from genetic association studies
Measurement: genetic association by data aggregation from genome-wide association and other genetic association studies

Genes (19):
GFAP, SYP, PTPRC, SDC2, CST3, TSHZ1, HSPG2, FAP, HSPB8, APP, CD68, ITGAX, ACTB, CTSD, SMAD2, SPP1, APOE, ITM2B, FN1

Set: Cerebral Amyloid Angiopathy, Hereditary
Link: https://www.disgenet.org/browser/0/1/0/C1510489
